Phenotype: chemical compound accumulation: decreased (iron(3+))
Species: Candida albicans SC5314
Database: Candida Genome Database phenotype annotations
Parent terms: is a chemical compound accumulation: decreased

Genes whose perturbation gives this phenotype (1):
- CTA8 (stress-responsive transcription factor): repressible, heterozygous diploid, classical genetics, repressing conditions (doxycycline) PMID:27889440
